# mesoderm morphogenesis (GO:0048332)

Organism: Mus musculus
Source: miEAA, GO Annotations indirect mature

microRNAs (6):
mmu-miR-137-3p mmu-miR-153-3p mmu-miR-17-5p mmu-miR-20a-5p mmu-miR-363-3p mmu-miR-92a-3p
